# small GTPase-mediated signal transduction

Organism: Mus musculus
Source: Gene Ontology annotations
Aspect: biological process
Evidence codes: IBA biological aspect of ancestor; IDA direct assay; IEA electronic annotation; IMP mutant phenotype; IPI physical interaction; ISO sequence orthology; ISS sequence or structural similarity; TAS traceable author statement

An intracellular signaling cassette in which a small monomeric GTPase relays a signal.

Genes annotated directly (38):
- Arhgap1 (Rho GTPase activating protein 1): acts upstream of or within, ISO | involved in, IBA
- Arhgap18 (Rho GTPase activating protein 18): involved in, IEA; ISO
- Arhgap31 (Rho GTPase activating protein 31): acts upstream of or within, IDA PMID:11744688 | involved in, IBA
- Arhgef18 (Rho/Rac guanine nucleotide exchange factor 18): acts upstream of or within, ISO | involved in, IEA; IBA
- Arhgef7 (Rho guanine nucleotide exchange factor): involved in, ISO
- Arhgef9 (CDC42 guanine nucleotide exchange factor 9): acts upstream of or within, TAS PMID:11168555
- Cdc42se1 (CDC42 small effector 1): acts upstream of or within, ISS PMID:10816584
- Dab1 (disabled 1): acts upstream of or within, IMP PMID:15062102
- Dnaja3 (DnaJ heat shock protein family (Hsp40) member A3): acts upstream of or within, IDA PMID:11116152
- Dvl2 (dishevelled segment polarity protein 2): involved in, IDA (has input Rac1; occurs in dopaminergic neuron; part of non-canonical Wnt signaling pathway) PMID:23109420
- Dvl3 (dishevelled segment polarity protein 3): involved in, IEA; ISO
- G3bp2 (G3BP stress granule assembly factor 2): acts upstream of or within, ISO PMID:9575347
- Gdi2 (GDP dissociation inhibitor 2): acts upstream of or within, IPI with Rab6a PMID:7782346 | involved in, IEA
- Gmip (Gem-interacting protein): involved in, IEA; ISO
- Hmox1 (heme oxygenase 1): involved in, ISO
- Hras (Hras proto-oncogene, GTPase): acts upstream of or within, IDA PMID:14712229
- Itsn1 (intersectin 1 (SH3 domain protein 1A)): acts upstream of or within, IDA PMID:11744688
- Klk1b4 (kallikrein 1-related pepidase b4): acts upstream of or within, IDA PMID:15728722
- Lipa (lipase A, lysosomal acid type): acts upstream of or within, IMP PMID:22383970
- Nucb1 (nucleobindin 1): involved in, ISS; ISO
- Nucb2 (nucleobindin 2): involved in, ISS; ISO
- Plcd4 (phospholipase C, delta 4): involved in, ISO
- Rab4a (RAB4A, member RAS oncogene family): acts upstream of or within, IDA PMID:11172003
- Rac1 (Rac family small GTPase 1): acts upstream of or within, IDA PMID:12525493; IDA PMID:23967341 | involved in, IEA; ISO
- Ralbp1 (ralA binding protein 1): involved in, IEA; IBA; ISO
- Rap1a (Rap1a member of RAS oncogene family): acts upstream of or within, IDA PMID:12473665
- Rap1b (RAS related protein 1b): acts upstream of or within, IDA PMID:14712229
- Rgl3 (ral guanine nucleotide dissociation stimulator-like 3): acts upstream of or within, TAS PMID:10869344 | involved in, IEA
- Rheb (Ras homolog enriched in brain): involved in, IBA; ISO
- Rufy1 (RUN and FYVE domain containing 1): acts upstream of or within, IDA PMID:11172003
- Sos1 (SOS Ras/Rac guanine nucleotide exchange factor 1): acts upstream of or within, IMP PMID:15728722 | involved in, IEA
- Sos2 (SOS Ras/Rho guanine nucleotide exchange factor 2): acts upstream of or within, IMP PMID:15728722 | involved in, IEA
- Tiam1 (T cell lymphoma invasion and metastasis 1): acts upstream of or within, IDA PMID:12525493 | involved in, IMP (has input Rac1; occurs in dopaminergic neuron; part of non-canonical Wnt signaling pathway) PMID:23109420; IEA; IBA; ISO
- Tiam2 (T cell lymphoma invasion and metastasis 2): involved in, IEA; IBA
- Uso1 (USO1 vesicle docking factor): acts upstream of or within, IDA PMID:15800058
- Vav2 (vav guanine nucleotide exchange factor 2): acts upstream of or within, IMP PMID:15728722 | involved in, IBA
- Vav3 (vav guanine nucleotide exchange factor 3): acts upstream of or within, IMP PMID:15728722 | involved in, IBA
- Ywhaq (tyrosine 3-monooxygenase/tryptophan 5-monooxygenase activation protein theta): acts upstream of or within, IPI with Rem1 PMID:9211421

Genes annotated directly: involved in, IEA (41):
- Rapgef4 (Rap guanine nucleotide exchange factor (GEF) 4)
- Rasgrp2 (RAS, guanyl releasing protein 2)
- Sh2d3c (SH2 domain containing 3C)
- Dock9 (dedicator of cytokinesis 9)
- Rasgef1b (RasGEF domain family, member 1B)
- Rgl1 (ral guanine nucleotide dissociation stimulator,-like 1)
- Rabif (RAB interacting factor)
- Rasgef1a (RasGEF domain family, member 1A)
- Ralgps2 (Ral GEF with PH domain and SH3 binding motif 2)
- Rapgefl1 (Rap guanine nucleotide exchange factor (GEF)-like 1)
- Gdi1 (GDP dissociation inhibitor 1)
- Ralgps1 (Ral GEF with PH domain and SH3 binding motif 1)
- Rasgrf1 (RAS protein-specific guanine nucleotide-releasing factor 1)
- Dock4 (dedicator of cytokinesis 4)
- Dock1 (dedicator of cytokinesis 1)
- Dock10 (dedicator of cytokinesis 10)
- Chm (CHM Rab escort protein)
- Dock3 (dedicator of cyto-kinesis 3)
- Rapgef5 (Rap guanine nucleotide exchange factor (GEF) 5)
- Rapgef2 (Rap guanine nucleotide exchange factor (GEF) 2)
- Rapgef6 (Rap guanine nucleotide exchange factor (GEF) 6)
- Rasgrp1 (RAS guanyl releasing protein 1)
- Rasgef1c (RasGEF domain family, member 1C)
- Hacd3 (3-hydroxyacyl-CoA dehydratase 3)
- Rasgrp3 (RAS, guanyl releasing protein 3)
- Rasgrf2 (RAS protein-specific guanine nucleotide-releasing factor 2)
- Ralgds (ral guanine nucleotide dissociation stimulator)
- Rgl2 (ral guanine nucleotide dissociation stimulator-like 2)
- Dock2 (dedicator of cyto-kinesis 2)
- Plce1 (phospholipase C, epsilon 1)
- Dock6 (dedicator of cytokinesis 6)
- Chml (choroideremia-like)
- Kndc1 (kinase non-catalytic C-lobe domain (KIND) containing 1)
- Dock5 (dedicator of cytokinesis 5)
- Rapgef3 (Rap guanine nucleotide exchange factor (GEF) 3)
- Dock11 (dedicator of cytokinesis 11)
- Dock7 (dedicator of cytokinesis 7)
- Rasgrp4 (RAS guanyl releasing protein 4)
- Dock8 (dedicator of cytokinesis 8)
- Rapgef1 (Rap guanine nucleotide exchange factor (GEF) 1)
- Bcar3 (breast cancer anti-estrogen resistance 3)

Genes annotated directly: involved in, IBA (17):
- Akap13 (A kinase anchor protein 13)
- Arhgap12 (Rho GTPase activating protein 12)
- Arhgap15 (Rho GTPase activating protein 15)
- Arhgap27 (Rho GTPase activating protein 27)
- Arhgap30 (Rho GTPase activating protein 30)
- Arhgap32 (Rho GTPase activating protein 32)
- Arhgap33 (Rho GTPase activating protein 33)
- Arhgap8 (Rho GTPase activating protein 8)
- Arhgef2 (Rho/Rac guanine nucleotide exchange factor 2)
- Arhgef28 (Rho guanine nucleotide exchange factor 28)
- Diras1 (DIRAS family, GTP-binding RAS-like 1)
- Diras2 (DIRAS family, GTP-binding RAS-like 2)
- Ralgapa1 (Ral GTPase activating protein, alpha subunit 1)
- Rasl12 (RAS-like, family 12)
- Rhebl1 (Ras homolog enriched in brain like 1)
- Tsc2 (TSC complex subunit 2)
- Vav1 (vav guanine nucleotide exchange factor 1)

Genes annotated directly: involved in, ISS; IEA; ISO (4):
- Bcr (BCR activator of RhoGEF and GTPase)
- Ccdc88a (coiled coil domain containing 88A)
- Ccdc88c (coiled-coil domain containing 88C)
- Arl3 (ADP-ribosylation factor-like 3)

Further genes annotated to more specific terms (143):
Abi2, Adgrg1, Adrb1, Agtr1a, Agtr1b, Aif1, Als2, Arhgap35, Arhgap5, Arhgdia, Arhgdib, Arhgdig, Arhgef11, Arhgef12, Arl6, Baiap2, Bcl6, Brap, Brk1, Cavin4, Ccna2, Cd2ap, Cdc42, Cdc42ep1, Cdc42ep2,
Cdc42ep3, Cdc42ep4, Cdc42ep5, Cdh13, Cdk2, Cdkn1a, Cdkn2a, Celsr1, Cnksr1, Col1a2, Ctnnal1, Cyfip1, Dbnl, Dhcr24, Dok1, Dok2, Dok3, Ednra, Elmo1, Eps8, Eps8l1, Eps8l2, Eps8l3, Eras, Exph5,
Farp1, Farp2, Garre1, Gm14137, Gna12, Gna13, Grap, Grb2, Iqgap3, Kras, Ksr1, Ksr2, Lat, Lrrk2, Mapkapk5, Mcf2l, Micall2, Mras, Myo9b, Nckap1, Nf1, Nfix, Ngfr, Nisch, Nkiras1,
Nkiras2, Nradd, Nras, Ntn1, Pdpn, Pecam1, Phactr4, Pin1, Pin1rt1, Plaat1, Plk2, Psd3, Pth, Rab12, Rab15, Rab21, Rab30, Rab33a, Rab33b, Rab35, Rab39a, Rab39b, Rab3gap1, Rab4b, Rab9,
Rab9b, Rac3, Racgap1, Rala, Ralb, Ralgapa2, Ralgapb, Rap2a, Rap2b, Rap2c, Rassf1, Rb1, Rerg, Rfxank, Rhoa, Rhog, Rhoj, Rhou, Ripor1, Rit1, Rit2, Rock1, Rock2, Rras, Rras2,
Rsu1, Rtkn, Sdcbp, Sgsm3, Shtn1, Sirt6, Srgap1, Syngap1, Synj2bp, Tax1bp3, Trp53, Ulk1, Usp50, Usp8, Vangl2, Was, Wasf1, Wasf2

Identifier: GO:0007264
Synonyms: small GTPase mediated signal transduction
Parent terms: is a intracellular signaling cassette
Child terms with annotated genes: Ras protein signal transduction (63); Rho protein signal transduction (64); Rac protein signal transduction (25); ARF protein signal transduction (1); Rab protein signal transduction (18); Ral protein signal transduction (4); Rap protein signal transduction (14)
